Disease: familial febrile seizures 2
Species: Danio rerio
Database: Alliance of Genome Resources disease annotations
Description: A familial febrile seizures that has material basis in variation in a region on chromosome 19p13.3.
Identifier: DOID:0111310
Synonyms: familial febrile convulsions 2; FEB2; HCN2-RELATED CONDITION; HCN2 RELATED DISORDER
Parent terms: is a familial febrile seizures
Evidence codes: IEA electronic annotation

Associated genes (1):
- hcn2b (hyperpolarization activated cyclic nucleotide gated potassium and sodium channel 2b): implicated via orthology, IEA based on HCN2 (Hsa)
